Inh L1 SST DEFB108B, allen brain
Homo sapiens, Human Reference Atlas ASCT+B tables

Located in: Primary motor cortex
Organ: allen brain
References: Bakken, Trygve E et al. 2021. “Comparative Cellular Analysis of Motor Cortex in Human, Marmoset and Mouse.” Nature 598 (7879): 111–19. https://doi.org/10.1038/s41586-021-03465-8.; https://doi.org/10.1038/s41586-021-03465-8

Gene markers (2):
NDST4 SYT10
